Organism: Rattus norvegicus
Source: Gene Ontology annotations
Aspect: biological process
Evidence codes: IEA electronic annotation; ISO sequence orthology

Genes annotated directly (1):
- Smyd5 (SMYD family member 5): involved in, IEA; ISO

GO term: positive regulation of cytoplasmic translational elongation
Any process that activates or increases the frequency, rate or extent of cytoplasmic translational elongation.
Identifier: GO:1900249
Synonyms: up regulation of cytoplasmic translational elongation; up-regulation of cytoplasmic translational elongation; upregulation of cytoplasmic translational elongation
Parent terms: is a positive regulation of translational elongation; is a regulation of cytoplasmic translational elongation
Regulates: positively regulates cytoplasmic translational elongation
